glutaryl-CoA dehydrogenase activity
Danio rerio, Gene Ontology annotations

Catalysis of the reaction: glutaryl-CoA + 2 H+ + oxidized [electron-transfer flavoprotein] = (2E)-butenoyl-CoA + CO2 + reduced [electron-transfer flavoprotein].

Identifier: GO:0004361
Parent terms: is a acyl-CoA dehydrogenase activity
Aspect: molecular function
Evidence codes: IEA electronic annotation

Genes annotated directly (1):
- gcdhb (glutaryl-CoA dehydrogenase b): enables, IEA
